AKAP17A
Homo sapiens, Enrichr library BioPlex 2017

Set type: proteins that physically interact with the named protein or belong to its complex
Resource: http://bioplex.hms.harvard.edu/

Genes (16):
- JMJD6 (jumonji domain containing 6, arginine demethylase and lysine hydroxylase)
- ACTN3 (actinin alpha 3)
- PNN (pinin, desmosome associated protein)
- MYH7 (myosin heavy chain 7)
- UBE2O (ubiquitin conjugating enzyme E2 O)
- NOS1AP (nitric oxide synthase 1 adaptor protein)
- CKM (creatine kinase, M-type)
- ANKHD1 (ankyrin repeat and KH domain containing 1)
- ANKRD17 (ankyrin repeat domain 17)
- SRRM2 (serine/arginine repetitive matrix 2)
- CAAP1 (caspase activity and apoptosis inhibitor 1)
- MYH4 (myosin heavy chain 4)
- TRPM3 (transient receptor potential cation channel subfamily M member 3)
- NKAP (NFKB activating protein)
- CSNK2A1 (casein kinase 2 alpha 1)
- HAUS4 (HAUS augmin like complex subunit 4)
